normal protein localization to chromatin at boundary element IRC1L
Schizosaccharomyces pombe, PomBase single-locus phenotype annotations

A cell phenotype observed in the vegetative growth phase of the life cycle in which the localization of a protein to chromatin at the IRC1L boundary element is normal (i.e. indistinguishable from wild type).

Identifier: FYPO:0005529
Synonyms: normal protein localisation to chromatin at boundary element IRC1L; normal protein localization to centromeric boundary element IRC1L; normal protein localization to chromatin at boundary element IRC1L during vegetative growth
Parent terms: is a normal protein localization to chromatin during vegetative growth

Genes whose perturbation gives this phenotype (1):
- leo1 (RNA polymerase II-associated Paf1 complex protein Leo1): leo1delta (deletion, Chromatin immunoprecipitation experiment) PMID:25972440
